microRNA set: protein phosphorylation
Species: Homo sapiens
Database: miEAA, miRPathDB GO Biological process mature

microRNAs (104):
hsa-miR-3201, hsa-miR-892b, hsa-miR-646, hsa-miR-224-5p, hsa-miR-15a-5p, hsa-miR-27a-3p, hsa-miR-34a-3p, hsa-miR-155-5p, hsa-miR-33b-5p, hsa-miR-196b-3p, hsa-miR-135b-5p, hsa-miR-34a-5p, hsa-miR-3927-5p, hsa-miR-4524b-5p, hsa-miR-200a-3p, hsa-miR-6838-5p, hsa-miR-96-5p, hsa-miR-497-5p, hsa-miR-26a-5p, hsa-miR-195-5p, hsa-miR-4524a-5p, hsa-miR-376c-3p, hsa-miR-132-3p, hsa-miR-582-5p, hsa-miR-494-3p,
hsa-miR-29b-3p, hsa-miR-200c-3p, hsa-miR-101-5p, hsa-miR-142-3p, hsa-miR-101-3p, hsa-miR-26b-5p, hsa-miR-4791, hsa-miR-518c-3p, hsa-miR-452-5p, hsa-miR-17-5p, hsa-miR-141-3p, hsa-miR-1-3p, hsa-miR-124-3p, hsa-miR-138-5p, hsa-miR-4723-5p, hsa-miR-9-5p, hsa-miR-107, hsa-miR-19a-3p, hsa-miR-15b-5p, hsa-miR-186-5p, hsa-miR-148a-3p, hsa-miR-23a-3p, hsa-miR-451a, hsa-miR-199a-5p, hsa-miR-27b-3p,
hsa-miR-130a-3p, hsa-miR-9-3p, hsa-miR-183-5p, hsa-miR-29a-3p, hsa-miR-424-5p, hsa-miR-223-3p, hsa-miR-126-3p, hsa-miR-133b, hsa-miR-625-3p, hsa-miR-1181, hsa-miR-181b-5p, hsa-miR-205-5p, hsa-miR-145-5p, hsa-miR-221-3p, hsa-miR-146a-5p, hsa-miR-214-3p, hsa-miR-574-3p, hsa-miR-181a-5p, hsa-miR-503-3p, hsa-miR-31-5p, hsa-miR-140-5p, hsa-miR-22-3p, hsa-miR-125a-5p, hsa-let-7c-5p, hsa-miR-92a-3p,
hsa-miR-448, hsa-miR-130b-3p, hsa-miR-200b-3p, hsa-miR-103a-3p, hsa-miR-34c-5p, hsa-miR-182-5p, hsa-miR-503-5p, hsa-miR-203a-3p, hsa-miR-152-3p, hsa-miR-100-5p, hsa-miR-185-5p, hsa-miR-128-3p, hsa-miR-206, hsa-miR-429, hsa-miR-541-5p, hsa-miR-218-5p, hsa-miR-135a-5p, hsa-miR-199a-3p, hsa-miR-196b-5p, hsa-miR-125b-5p, hsa-miR-144-3p, hsa-miR-18a-5p, hsa-miR-3191-5p, hsa-miR-153-3p, hsa-miR-16-5p,
hsa-miR-139-5p, hsa-miR-625-5p, hsa-miR-30a-3p, hsa-miR-21-5p
